Organism: Mus musculus
Source: RegNetwork

Targets (293):
1110015O18Rik, 2310015D24Rik, 2510039O18Rik, 4831426I19Rik, 4930524O05Rik, 4930539J05Rik, 4932435O22Rik, 4933433H22Rik, 5730420D15Rik, Ackr5, Acsbg3, Aldoc, Alkal2, Ankfn1, Atoh8, Atp13a5, Atp6v1a, B130034C11Rik, BC030307, Bcl2l15, Bcor, Bpifb1, Brf2, C1qtnf7, Ca11,
Cby2, Ccdc126, Cct3, Cct4, Chordc1, Chst2, Cldn2, Cnga2, Cntd1, Col13a1, Copz2, Cpeb3, Cul7, Dazl, Dbp, Dctn4, Ddx28, Dgcr2, Dhfr, Dhx40, Dmrt1, Dnah17, Dnajb1, Dnajb5, Dpp4,
Dtymk, E030011O05Rik, Elavl4, Elk3, Erf, F3, Fastkd2, Fbxo11, Fbxw9, Fgfr1op2, Fhl1, Fos, Fstl3, Gapdh, Gdi1, Gm10052, Gm5643, Gmppa, Got1l1, Gpat2, Gpr68, Grm3, Grwd1, Gtse1, Hcst,
Hexim1, Hikeshi, Hnrnpa1, Hotair, Hoxb9, Hoxc4, Hsf5, Hsp90aa1, Hspa8, Hspb9, Hspd1, Htatip2, Hus1b, Hycc1, Ier5l, Iffo2, Inpp4a, Iqsec3, Jun, Kcnab3, Kcnd1, Kin, Klf15, Kntc1, Krtap13-1,
Krtap13-22, Lap3, Lemd3, LOC432958, Marchf9, Mat2a, Mdc1, Mdn1, Med10, Meg3, Mir134, Mir152, Mir1892, Mir1901, Mir1928, Mir1942, Mir1954, Mir21b, Mir28b, Mir324, Mir375, Mir382, Mir3970, Mir484, Mir485,
Mir503hg, Mir5119, Mir5125, Mir5129, Mir5131, Mir5136, Mir6338, Mir6365, Mir6366, Mir6377, Mir6378, Mir6400, Mir6541, Mir668, Mir697, Mirg, mmu-miR-134-3p, mmu-miR-134-5p, mmu-miR-152-3p, mmu-miR-152-5p, mmu-miR-153-3p, mmu-miR-153-5p, mmu-miR-1966-3p, mmu-miR-1966-5p, mmu-miR-204-3p,
mmu-miR-204-5p, mmu-miR-219-2-3p, mmu-miR-219-5p, mmu-miR-300-3p, mmu-miR-300-5p, mmu-miR-3077-3p, mmu-miR-3077-5p, mmu-miR-30a-3p, mmu-miR-30a-5p, mmu-miR-3113-3p, mmu-miR-3113-5p, mmu-miR-324-3p, mmu-miR-324-5p, mmu-miR-325-3p, mmu-miR-325-5p, mmu-miR-335-3p, mmu-miR-335-5p, mmu-miR-375-3p, mmu-miR-375-5p, mmu-miR-376a-3p, mmu-miR-376a-5p, mmu-miR-376b-3p, mmu-miR-376b-5p, mmu-miR-376c-3p, mmu-miR-376c-5p,
mmu-miR-381-3p, mmu-miR-381-5p, mmu-miR-382-3p, mmu-miR-382-5p, mmu-miR-450a-1-3p, mmu-miR-450a-2-3p, mmu-miR-450a-5p, mmu-miR-450b-3p, mmu-miR-450b-5p, mmu-miR-455-3p, mmu-miR-455-5p, mmu-miR-485-3p, mmu-miR-485-5p, mmu-miR-487b-3p, mmu-miR-487b-5p, mmu-miR-5129-3p, mmu-miR-5129-5p, mmu-miR-539-3p, mmu-miR-539-5p, mmu-miR-542-3p, mmu-miR-542-5p, mmu-miR-544-3p, mmu-miR-544-5p, mmu-miR-5625-3p, mmu-miR-5625-5p,
mmu-miR-598-3p, mmu-miR-598-5p, mmu-miR-654-3p, mmu-miR-654-5p, mmu-miR-668-3p, mmu-miR-668-5p, mmu-miR-744-3p, mmu-miR-744-5p, mmu-miR-92b-3p, mmu-miR-92b-5p, Mpi, Mrpl2, Mycl, Ncapd2, Nlgn2, Nnat, Nol4, Nosip, Nr2c2, Nr2f1os, Nutf2, Nutf2-ps1, Olfm3, Or11l3, Or13c7e,
Or52l1, Otx2os1, Papolb, Paqr6, Pced1b, Pfn2, Phox2b, Pip4p2, Pip5k1a, Pitpnb, Pnisr, Pnma1, Pnma2, Ppm1l, Ppp1r14bl, Prrt2, Ptges3, Ptgs1, Rab30, Rab6b, Rasgrp2, Rc3h1, Rgs1, Rgs8, Sash3,
Scube3, Setd6, Sfta3, Slc25a11, Slc35e1, Slc35f6, Smad1, Smarce1, Smg8, Smurf2, Snord15a, Snord15b, Snrnp40, Srek1ip1, Srp54a, Ssh1, St13, St3gal5, Suclg2, Synpo2l, Syt14, Tal2, Tbx4, Tlcd3b, Tmem238,
Tnfrsf21, Tor2a, Trdn, Trhde, Trib1, Tssk3, Ttc16, Tyw2, Ube2e2, Ubr2, Vangl2, Vit, Wdr76, Xkr4, Yeats2, Zfhx2, Zfp646, Zmat2

Regulator: Hsf2 (heat shock factor 2)
